MND1 (Homo sapiens): relations recorded in MSigDB transcription factor motif sets

MND1 has its expression controlled by GATA6; LEF1; RUNX1; RUNX2; TCF3.